# positive regulation of immune system process

Organism: Homo sapiens
Source: Harmonizome dataset GO Biological Process Annotations 2023
Set type: biological process
Association: gene-biological process associations from curated gene annotations
Measurement: association by literature curation

Any process that activates or increases the frequency, rate, or extent of an immune system process. (Gene Ontology, GO_0002684)

Genes (28):
ANXA1, AQP3, C6, C7, C8A, C8B, C8G, C9, CFP, GPR151, HCAR2, HLA-G, IFNL1, IL15, LGALS9, LILRB2, MADCAM1, MIA3, NCKAP1L, PIK3CB, PIK3CD, PLA2G1B, RSAD2, TGFB2, TNFRSF18,
TNFSF18, VEGFA, ZP3

Link: http://amigo.geneontology.org/amigo/term/GO_0002684
